Organism: Mus musculus
Source: Mouse Genome Informatics, Mammalian Phenotype annotations of single-gene genotypes

Genes whose perturbation gives this phenotype (4):
- Popdc1 (popeye domain cAMP effector 1): Popdc1<tm1Tbd>/Popdc1<tm1Tbd> PMID:22354168
- Popdc2 (popeye domain containing 2): Popdc2<tm1Tbd>/Popdc2<tm1Tbd> PMID:22354168
- Prkag2 (protein kinase, AMP-activated, gamma 2 non-catalytic subunit): Prkag2<tm1.1Geno>/Prkag2<tm1.1Geno> PMID:29097735
- Tbx3 (T-box 3): Tbx3<tm1.1(cre)Vmc>/Tbx3<tm1.1(cre)Vmc> PMID:17473172

Further genes annotated to more specific terms (2):
Mef2c Shox2

Phenotype: abnormal sinoatrial node morphology
any structural anomaly of the small mass of modified cardiac muscle fibers located at the junction of the superior vena cava and the right atrium that is the source of contraction impulses for the heart
Identifier: MP:0004115
Synonyms: abnormal pacemaker; abnormal SA node; abnormal SAN morphology; abnormal sinu-atrial node; abnormal sinuatrial node; abnormal sinus node
Parent terms: is a abnormal heart right atrium morphology; is a abnormal impulse conducting system morphology
Child terms with annotated genes: decreased sinoatrial node size (2); increased sinoatrial node size (1)
